# positive regulation of long-term synaptic potentiation (GO:1900273)

Organism: Rattus norvegicus
Source: miEAA, GO Annotations indirect mature

microRNAs (4):
- rno-miR-181a-5p
- rno-miR-30e-5p
- rno-miR-195-5p
- rno-miR-450a-5p
